Gene set: PMC3348545-NIHMS263168-supplement-3.pdf-284-VENTX VENTX
Species: Homo sapiens
Database: Enrichr library Rummagene transcription factors
Study: PMC3348545
Set type: gene sets mined from supplementary tables of open-access papers
Resource: https://rummagene.com/

Genes (52):
- ADAM8 (ADAM metallopeptidase domain 8)
- AMER2 (APC membrane recruitment protein 2)
- ATP12A (ATPase H+/K+ transporting non-gastric alpha2 subunit)
- C1QTNF9 (C1q and TNF related 9)
- C1QTNF9B (C1q and TNF related 9B)
- CALY (calcyon neuron specific vesicular protein)
- CPAP (centrosome assembly and centriole elongation protein)
- CRYL1 (crystallin lambda 1)
- CYP2E1 (cytochrome P450 family 2 subfamily E member 1)
- ECHS1 (enoyl-CoA hydratase, short chain 1)
- EEF1AKMT1 (EEF1A lysine methyltransferase 1)
- FGF9 (fibroblast growth factor 9)
- FRG2 (FSHD region gene 2)
- FRG2B (FSHD region gene 2 family member B)
- FRG2C (FSHD region gene 2 family member C)
- FUOM (fucose mutarotase)
- GJA3 (gap junction protein alpha 3)
- GJB2 (gap junction protein beta 2)
- GJB6 (gap junction protein beta 6)
- IFT88 (intraflagellar transport 88)
- IL17D (interleukin 17D)
- LATS2 (large tumor suppressor kinase 2)
- MICU2 (mitochondrial calcium uptake 2)
- MIPEP (mitochondrial intermediate peptidase)
- MPHOSPH8 (M-phase phosphoprotein 8)
- MRPL57 (mitochondrial ribosomal protein L57)
- MTG1 (mitochondrial ribosome associated GTPase 1)
- PABPC1 (poly(A) binding protein cytoplasmic 1)
- PABPC3 (poly(A) binding protein cytoplasmic 3)
- PAOX (polyamine oxidase)
- PARP4 (poly(ADP-ribose) polymerase family member 4)
- PRAP1 (proline rich acidic protein 1)
- PSPC1 (paraspeckle component 1)
- RNF17 (ring finger protein 17)
- SACS (sacsin molecular chaperone)
- SAP18 (Sin3A associated protein 18)
- SGCG (sarcoglycan gamma)
- SKA3 (spindle and kinetochore associated complex subunit 3)
- SPATA13 (spermatogenesis associated 13)
- SPRN (shadow of prion protein)
- SYCE1 (synaptonemal complex central element protein 1)
- TNFRSF19 (TNF receptor superfamily member 19)
- TPTE (transmembrane phosphatase with tensin homology)
- TPTE2 (transmembrane phosphoinositide 3-phosphatase and tensin homolog 2)
- TUBA3C (tubulin alpha 3c)
- TUBA3D (tubulin alpha 3d)
- TUBGCP2 (tubulin gamma complex component 2)
- XPO4 (exportin 4)
- ZDHHC20 (zDHHC palmitoyltransferase 20)
- ZMYM2 (zinc finger MYM-type containing 2)
- ZMYM5 (zinc finger MYM-type containing 5)
- ZNF511 (zinc finger protein 511)
